ABI3 (Homo sapiens): relations recorded in MSigDB transcription factor motif sets

ABI3 has its expression controlled by BACH1; BACH2; CEBPA; EBF2; ELF1; IRF7; JUN; MAZ; PAX4; REL; RELA; SPI1; STAT6.